Organism: Homo sapiens
Source: miEAA, miRWalk Diseases mature

microRNAs (2):
hsa-miR-181a-5p, hsa-miR-21-5p

microRNA set: Insulin Resistance
